digestive tract morphogenesis
Bos taurus, Gene Ontology annotations

The process in which the anatomical structures of the digestive tract are generated and organized. The digestive tract is the anatomical structure through which food passes and is processed.

Identifier: GO:0048546
Synonyms: alimentary canal morphogenesis; digestive tube morphogenesis; gastrointestinal tract morphogenesis
Parent terms: is a tube morphogenesis; part of digestive tract development
Child terms with annotated genes: hindgut morphogenesis (1); embryonic digestive tract morphogenesis (5); ectodermal digestive tract morphogenesis (1); endodermal digestive tract morphogenesis (2)
Aspect: biological process
Evidence codes: IEA electronic annotation

Genes annotated directly: involved in, IEA (4):
AGR2, PERCC1, SFRP5, STRA6

Further genes annotated to more specific terms (7):
- DACT1 (dishevelled binding antagonist of beta catenin 1)
- FOXF1 (forkhead box F1)
- ID2 (inhibitor of DNA binding 2)
- NIPBL (NIPBL cohesin loading factor)
- SIX2 (SIX homeobox 2)
- SOX17 (SRY-box transcription factor 17)
- TCF21 (transcription factor 21)
